XCR1 (Homo sapiens): relations recorded in MSigDB transcription factor motif sets

XCR1 has its expression controlled by GATA1; HAND1; LEF1; MECOM.